Gene list: retention
Species: Homo sapiens
Database: Harmonizome dataset GeneRIF Biological Term Annotations
Description: Any process in which a cell, substance or cellular entity, such as a protein complex or organelle, is maintained in a location and prevented from moving elsewhere. (Gene Ontology, GO_0051235)
Set type: biological term
Association: gene-biological term associations from literature-supported statements describing functions of genes
Measurement: association by literature curation

Genes (334):
ABCA1, ABCB1, ABCB4, ABCC1, ABCC2, ABCC3, ABCC4, ABCG2, ABL1, ACVRL1, ADAMTS13, ADAMTS5, AFDN, AGO2, AKT1, ALCAM, ALG2, ANGPTL4, ANTXR2, ANXA2, APLF, APOB, APOBEC3A, APOC1, APOE,
AQP1, AQP2, ARL13B, ATM, ATP7B, AURKB, AVPR2, B2M, BACH2, BANF1, BARD1, BCR, BDNF, BMPR2, BRCA1, BRD4, BSCL2, C1QTNF5, CACNG2, CALB2, CANX, CAPN3, CBFB, CBX5, CCKBR,
CCL11, CCL17, CCL22, CCNB1, CCR3, CCR7, CD226, CD27, CD34, CD4, CD44, CD69, CD9, CDKN1A, CDKN1B, CEBPA, CERKL, CFL1, CFTR, CHRNB1, CHRND, CHST6, CHUK, CLCN5, CLN6,
COL4A3, COL6A1, COL7A1, CORIN, CRP, CTSB, CXCL10, CXCL12, CXCR4, CXCR6, DDB2, DIABLO, DLL4, DMD, DSPP, DUSP6, DYSF, EDNRA, EGFR, EPO, ERAP1, ERAP2, ERBB2, ERG, ERP44,
EWSR1, F2RL3, F9, FAF1, FANCA, FANCD2, FANCI, FASLG, FCER1A, FCGRT, FGA, FGFR3, FHIT, FHOD1, FKRP, FLNA, FLT1, FN1, FOXM1, FOXO1, GABBR1, GABBR2, GCNT1, GFER, GH1,
GNL3L, GNPTAB, GNRHR, GOLPH3, GPC3, GRIK1, GRIN1, GRIN2A, GRIN2B, GSTP1, GTF2B, H2AX, H3-3A, HAMP, HAS2, HCN1, HDAC4, HLA-DRB1, HNRNPA2B1, HPSE, HSD11B2, HSP90AA1, HSP90B1, HSPA5, HSPA8,
HSPA9, HSPG2, HTR3A, HTR3B, IGF1R, IGF2, IGF2R, IKBKB, INHBA, ITGA2B, ITGAE, KARS1, KCNC1, KCNE1, KCNE2, KCNG4, KCNH2, KCNIP4, KCNJ1, KCNK3, KCNQ4, KDR, KHDRBS1, KIR3DL1, KIT,
KLRK1, KMT2A, LEPR, LGALS1, LGALS3, LLGL2, LNPEP, LPA, LPL, LRATD1, LTF, MAF, MAPK1, MAPK3, MAPT, MATN3, MC1R, MC4R, MCM3AP, MGAT5B, MIR200A, MIR200B, MMP1, MMP2, MMP27,
MMP9, MSR1, MST1R, MSX1, MTTP, MYRIP, NBN, NCOA1, NCOR2, NFE2L2, NFKB1, NFKBIA, NHERF2, NKX6-1, NOS2, NOTCH1, NOTCH3, NPHS2, NR3C1, NTN1, NXF1, PABPC1, PABPC4, PAM, PC,
PCSK9, PDIA2, PDIA3, PER1, PIAS1, PIK3CG, PLA2G10, PLG, PLP1, PLTP, PNKP, PON1, PPARG, PPM1D, PPP1R8, PRNP, PROC, PSEN1, PTEN, PTGS1, PTH, PTHLH, PTPRZ1, QPCT, RAD51,
RBM20, RBPJ, RECQL5, RET, RNF41, RS1, SAR1B, SCN1A, SCN1B, SCNN1A, SCP2, SDF4, SEC31A, SET, SI, SLC11A1, SLC1A2, SLC22A1, SLC2A4, SLC30A5, SLC40A1, SLC4A1, SLC6A1, SLC6A3, SLC9A3,
SMAD2, SMAD3, SMAD4, SMARCB1, SMC5, SMC6, SOX9, SPINK1, SPP1, SSB, STAT1, STAT3, STAT5A, STAU1, SUMF1, SYK, TERT, TFPI, TG, TGFB1, TK1, TLR3, TNF, TOR1A, TP63,
TPP1, TRPA1, TRPM8, TRPV1, TRPV5, TSHR, TSLP, TTF2, TYR, U2AF1, UMOD, USP16, VAPA, VAPB, VCP, VHL, VPS4A, VRK1, VWF, WAS, WNK1, WRN, WWTR1, XIAP, XIST,
XPC, XPO1, XRCC1, YWHAB, YWHAQ, ZEB2, ZFYVE19, ZIC3, ZMYND11
